# PERP

Organism: Homo sapiens
Source: miEAA, NPInter mature

microRNAs (26):
- hsa-miR-126-3p
- hsa-miR-1289
- hsa-miR-142-3p
- hsa-miR-155-3p
- hsa-miR-181a-3p
- hsa-miR-181b-5p
- hsa-miR-181c-3p
- hsa-miR-181d-5p
- hsa-miR-188-3p
- hsa-miR-2053
- hsa-miR-30a-3p
- hsa-miR-30e-3p
- hsa-miR-3130-3p
- hsa-miR-340-3p
- hsa-miR-383-5p
- hsa-miR-410-3p
- hsa-miR-4254
- hsa-miR-4262
- hsa-miR-433-3p
- hsa-miR-448
- hsa-miR-455-3p
- hsa-miR-516b-3p
- hsa-miR-517b-3p
- hsa-miR-532-3p
- hsa-miR-622
- hsa-miR-629-3p
